Organism: Escherichia coli K-12 MG1655
Source: iModulonDB, dataset precise815
Method: independent component analysis of an RNA expression compendium
Expression variance explained: 0.13%

Member genes:
- degP (b0161): periplasmic serine endoprotease DegP [Post-translational modification, protein turnover,and chaperones]
- ymgG (b1172): PF13488 family protein YmgG [Function unknown]
- bdm (b1481): biofilm-dependent modulation protein [Function unknown]
- yeaY (b1806): Slp family lipoprotein YeaY [Cell wall/membrane/envelope biogenesis]
- cutC (b1874): protein CutC [Inorganic ion transport and metabolism]
- yfeK (b2419): protein YfeK [Function unknown]
- yfeS (b2420): conserved protein YfeS [Function unknown]
- yfeY (b2432): DUF1131 domain-containing lipoprotein YfeY [Function unknown]
- rseC (b2570): protein RseC [Signal transduction mechanisms]
- rseB (b2571): anti-sigma factor stabilizing protein RseB [Signal transduction mechanisms]
- rseA (b2572): anti-sigma factor [Signal transduction mechanisms]
- rpoE (b2573): RNA polymerase sigma E factor [Transcription]
- ygiM (b3055): putative signal transduction protein (SH3 domain) [Signal transduction mechanisms]
- yhdV (b3267): lipoprotein YhdV [Function unknown]
- yhjJ (b3527): peptidase M16 family protein [Function unknown]
- yjbE (b4026): uncharacterized protein YjbE

iModulon: RpoE iModulon
Regulator: RpoE
Category: Membrane Homeostasis
Overlap with the known regulon: precision 69%, recall 10%
